Organism: Drosophila melanogaster
Source: FlyEnrichr library GO Cellular Component 2018
Set type: genes annotated to a Gene Ontology cellular component

Genes (169):
14-3-3epsilon, Adk2, Akr1B, aly, aop, Bacc, baf, bocks, Brca2, Bub3, Cam, Caper, caz, CBP, Cdk7, CG10055, CG10324, CG10347, CG10694, CG10984, CG11030, CG11788, CG11839, CG11920, CG12071,
CG12259, CG13516, CG14207, CG15432, CG1602, CG1620, CG17059, CG17328, CG17806, CG1785, CG1910, CG30022, CG30183, CG31301, CG32767, CG34213, CG34231, CG34334, CG4364, CG43740, CG43902, CG46301, CG46385, CG4896, CG5062,
CG6340, CG7691, CG7974, CG8060, CG8312, CG9215, CG9346, CG9636, Charon, Chchd2, Clic, cocoon, coil, CRAT, Cse1, CstF50, dap, dbe, Dek, Dif, dl, drk, Eaf, east, eIF1A,
emc, fabp, Fbl6, Fs(2)Ket, Gar1, Gld2, glec, hb, Hph, Hrb27C, Hrb87F, Ipk2, IRSp53, Jra, Kap-alpha1, kis, lola, Mad1, mad2, Mapmodulin, mars, Mau2, mbl, mbo, MED25,
MED6, MEP-1, MESR4, mip130, Mnt, Moca-cyp, msi, msk, MTA1-like, Mgtor, mts, Nasp, nclb, nej, Nf-YC, Nlp, Noc2, Nph, Npl4, Ns2, nxf2, Nxt1, Oda, osa, PAPLA1,
Papss, Parg, pbl, PIG-S, piwi, poe, Prosbeta5, Rad23, Rbfox1, Rbp6, Ref1, REG, Rnp4F, RnpS1, RpL41, rump, S6k, Saf-B, Sap130, sbr, scny, Sec13, SelR, seq, sgg,
Sirt1, skd, sm, Smr, sqd, Srp54, stwl, stx, su(sable), Su(var)2-10, Taf1, TBPH, Tlk, tsr, U2af50, Unc-115a, Unc-115b, woc, zld

Gene list: nucleoplasm (GO:0005654)
